# glutamatergic synapse

Organism: Xenopus tropicalis
Source: Gene Ontology annotations
Aspect: cellular component
Evidence codes: IBA biological aspect of ancestor; IEA electronic annotation

A synapse that uses glutamate as a neurotransmitter.

Genes annotated directly (1):
- prss12 (serine protease 12): located in, IEA | is active in, IBA

Genes annotated directly: located in, IEA (10):
- gsg1l2l (GSG1 like 2 like)
- pin1 (peptidylprolyl cis/trans isomerase, NIMA-interacting 1)
- nrg3 (neuregulin 3)
- atp2b3 (ATPase, Ca++ transporting, plasma membrane 3)
- tamalin (trafficking regulator and scaffold protein tamalin)
- eps8 (epidermal growth factor receptor pathway substrate 8)
- atp2b2 (ATPase plasma membrane Ca2+ transporting 2)
- atp2b4 (ATPase plasma membrane Ca2+ transporting 4)
- gsg1 (germ cell associated 1)
- gsg1l2 (GSG1 like 2)

Genes annotated directly: is active in, IBA (49):
- tenm1 (teneurin transmembrane protein 1)
- lingo1 (leucine rich repeat and Ig domain containing 1)
- dgki (diacylglycerol kinase, iota)
- lrrc4 (leucine rich repeat containing 4)
- arhgap33 (Rho GTPase activating protein 33)
- gripap1 (GRIP1 associated protein 1)
- efnb2 (ephrin B2)
- slitrk2 (SLIT and NTRK like family member 2)
- drd2 (dopamine receptor D2)
- pclo (piccolo presynaptic cytomatrix protein)
- lrrc4c (leucine rich repeat containing 4C)
- sema3a (semaphorin 3A)
- cadps (Ca2+ dependent secretion activator)
- dlgap4 (discs, large homolog-associated protein 4)
- sh3gl2 (SH3-domain GRB2-like 2)
- cttnbp2 (cortactin binding protein 2)
- gsk3b (glycogen synthase kinase 3 beta)
- adgra1 (adhesion G protein-coupled receptor A1)
- tenm2 (teneurin transmembrane protein 2)
- slitrk1 (SLIT and NTRK like family member 1)
- dgkz (diacylglycerol kinase, zeta)
- dlgap2 (discs, large homolog-associated protein 2)
- efnb1 (ephrin B1)
- bsn (bassoon presynaptic cytomatrix protein)
- asic1 (acid sensing ion channel subunit 1)
- efnb3 (ephrin B3)
- cadps2 (Ca++-dependent secretion activator 2)
- tanc1 (tetratricopeptide repeat, ankyrin repeat and coiled-coil containing 1)
- lrrc4b (leucine rich repeat containing 4B)
- slitrk4 (SLIT and NTRK like family member 4)
- caskin1 (CASK interacting protein 1)
- prrt1 (proline rich transmembrane protein 1)
- sipa1l2 (signal-induced proliferation-associated 1 like 2)
- sh3d21 (SH3 domain containing 21)
- tenm4 (teneurin transmembrane protein 4)
- traf6 (TNF receptor associated factor 6)
- cnksr2 (connector enhancer of kinase suppressor of Ras 2)
- pcdh9 (protocadherin 9)
- tenm3 (teneurin transmembrane protein 3)
- cbln1 (cerebellin 1 precursor)
- sh3gl1 (SH3-domain GRB2-like 1)
- sh3gl3 (SH3-domain GRB2-like 3)
- dlgap3 (discs, large homolog-associated protein 3)
- adgrl3 (adhesion G protein-coupled receptor L3)
- ptpro (protein tyrosine phosphatase, receptor type O)
- nrp2 (neuropilin 2)
- pcdh7 (protocadherin 7)
- arhgap32 (Rho GTPase activating protein 32)
- dlgap1 (discs, large homolog-associated protein 1)

Identifier: GO:0098978
Parent terms: is a synapse
